GIPC1 (Homo sapiens): relations recorded in MSigDB transcription factor motif sets

GIPC1 has its expression controlled by JUN; NHLH1; PAX5; SP1; SREBF1; TCF3.